Relations of Homo sapiens TSPEAR in curated interaction databases, through Pathway Commons

TSPEAR interacts with TRIM54 (BioGRID) [PMID 31391242].